Organism: Homo sapiens
Source: Gene Ontology annotations
Aspect: biological process
Evidence codes: IDA direct assay; IEA electronic annotation; ISS sequence or structural similarity

Genes annotated directly (3):
- GPM6B (glycoprotein M6B): involved in, ISS; IEA
- NOS1 (nitric oxide synthase 1): involved in, ISS; IEA
- SNCA (synuclein alpha): involved in, IDA PMID:16882008

GO term: negative regulation of serotonin uptake
Any process that stops, prevents, or reduces the frequency, rate or extent of the directed movement of serotonin into a cell.
Identifier: GO:0051612
Synonyms: down regulation of serotonin uptake; down-regulation of serotonin uptake; downregulation of serotonin uptake; negative regulation of 5-HT uptake; negative regulation of 5-hydroxytryptamine uptake; negative regulation of 5HT uptake
Parent terms: is a negative regulation of neurotransmitter uptake; is a regulation of serotonin uptake
Regulates: negatively regulates serotonin uptake
